Regulation of necroptotic cell death
Homo sapiens, miEAA, miRPathDB Reactome mature

microRNAs (8):
- hsa-miR-106b-5p
- hsa-miR-146a-5p
- hsa-miR-21-5p
- hsa-miR-2392
- hsa-miR-302a-5p
- hsa-miR-3152-5p
- hsa-miR-34a-5p
- hsa-miR-483-3p
